Organism: Homo sapiens
Source: DSigDB
Evidence: ChEMBL activity

Targets (12):
- MMP8 (matrix metallopeptidase 8)
- MMP16 (matrix metallopeptidase 16)
- MMP24 (matrix metallopeptidase 24)
- MMP14 (matrix metallopeptidase 14)
- BAZ2B (bromodomain adjacent to zinc finger domain 2B): Potency 5011.9 nM
- MMP15 (matrix metallopeptidase 15)
- MMP12 (matrix metallopeptidase 12)
- MMP10 (matrix metallopeptidase 10)
- ADAMTS5 (ADAM metallopeptidase with thrombospondin type 1 motif 5)
- MMP2 (matrix metallopeptidase 2)
- MMP11 (matrix metallopeptidase 11)
- MMP3 (matrix metallopeptidase 3)

Compound: CHEMBL475540
